absent Meibomian glands
Rattus norvegicus, Rat Genome Database, Mammalian Phenotype annotations

missing meibomian glands

Identifier: MP:0006236
Parent terms: is a abnormal Meibomian gland morphology

Genes whose perturbation gives this phenotype (1):
- Edaradd (EDAR associated via death domain): PMID:22013926
